# tight junction (GO:0070160)

Organism: Rattus norvegicus
Source: miEAA, GO Annotations indirect mature

microRNAs (2):
rno-miR-200a-3p, rno-miR-1-3p
